Organism: Mus musculus (genes given as human orthologs)
Source: Harmonizome dataset MPO Gene-Phenotype Associations
Set type: phenotype
Association: gene-phenotype associations from phenotyping studies of knockout mice
Measurement: association by various assays depending on phenotype

Genes (475):
ABCA1, ABCA2, ABCB4, ABCD1, ABL2, ACD, ACE, ACOX1, ACSL4, ACVR2A, ADAM2, ADAMTS1, ADCY3, ADCYAP1, ADCYAP1R1, ADGRG2, ADRA1B, AFF1, AGTPBP1, AHR, AIRE, AIRN, AKAP1, AKAP13, ALKBH5,
ALX3, AMBP, AMH, AMHR2, ANKH, AP3D1, APAF1, APOB, APRT, AQP2, AR, ARHGAP1, ARHGDIA, ARID5B, ARSB, ASPH, ASPM, ASTL, ATAD2B, ATAT1, ATCAY, ATF4, ATN1, ATP7B, ATP8B3,
ATXN2, B3GNT5, BCKDK, BCL2L1, BCL6, BDNF, BMP15, BMP4, BMP8A, BTRC, BUB1, CA2, CABLES1, CACNA1A, CACNA2D2, CACNB4, CAMK4, CASK, CAV1, CCNA1, CCNE2, CCS, CD9, CDC14B, CDC20,
CDK2, CDK4, CDK5RAP2, CDK6, CELF1, CENPB, CFB, CFTR, CHD7, CHDH, CHRNA7, CHST10, CHTF18, CLCN1, CLCN3, CLIC4, CLIP1, CNBD2, CNTNAP1, COL4A1, CPE, CPEB1, CPEB3, CREM, CSF1,
CSF1R, CSF2, CSHL1, CST3, CTNNA2, CUL4A, CUX1, CYP17A1, CYP19A1, DCN, DCX, DDR2, DIDO1, DIO3, DMBX1, DMC1, DMD, DNAH11, DNAJA1, DPPA3, DPPA4, DRD2, E2F4, EDARADD, EFEMP1,
EHD4, EIF4H, ELOVL2, EMC10, EN2, EPHA4, EPHB6, ERCC2, ESR1, ESR2, F13A1, FANCA, FANCC, FANCG, FECH, FGFR3, FIGN, FKBP4, FLNA, FMN2, FOXA2, FOXL2, FOXN1, FOXO3, FSHR,
FST, FUS, FZD1, GABBR1, GABRG2, GAMT, GATA5, GBA2, GDF5, GHR, GHRHR, GJA1, GLB1, GLRB, GMCL1, GNAZ, GNRHR, GPD2, GPR3, GPX5, GRIA3, GRID2, GRIN1, GRM1, GTF2I,
H1-7, H3-3A, HCST, HDAC2, HELQ, HERC2, HERC4, HIP1, HLA-DQB1, HMGB2, HMMR, HMX3, HOOK1, HOXA10, HOXA11, HOXD13, HSD17B4, HSF2, HSP90AA1, HSPA4L, HTR2B, IGF2R, IKBKG, IL11RA, IL1RN,
IMMP2L, INHBB, INPP5B, INSL5, INSL6, IRS2, ITGB3, KAT6A, KCNJ6, KCNN2, KHDC3L, KIF18A, KIT, KITLG, KMT2A, KMT2B, KMT2C, KMT2E, KRT8, KY, LARGE1, LATS1, LBR, LCN2, LDHC,
LEP, LEPR, LFNG, LGR4, LHCGR, LHX3, LIG4, LIN28A, LIPE, LMNA, LPP, LRP8, LUM, MAFB, MAGEL2, MAP1B, MAPK8IP2, MARK2, MBTPS1, MC4R, MCOLN3, MFGE8, MGAT2, MITF, MMEL1,
MMP9, MOS, MPST, MRE11, MRNIP, MTM1, MYC, MYO6, MYO7A, NACC1, NAT2, NCOA2, NCOA6, NEK1, NFIA, NFKB2, NHERF1, NHLH2, NKD1, NKX1-1, NKX2-2, NLRP3, NOS1, NOS3, NPC1,
NPEPPS, NPM2, NPR2, NPR3, NR1D1, NR2C2, NR2E1, NR2F2, NR5A2, NRARP, NRP2, NSUN7, NUMBL, NXF2, OCA2, ODF2, OLFM1, OPRM1, OTC, OTOG, OTX2, OVOL1, PANK2, PAX6, PCSK1,
PCSK2, PCSK4, PCYT1B, PDE4D, PDGFB, PER1, PER2, PEX7, PGK2, PHF13, PI4K2A, PIN1, PIP5K1A, PIP5K1B, PITX3, PIWIL4, PLA2G3, PLA2G4A, PLA2G6, PLAG1, PLCB1, PLG, PLTP, PMP22, POLG,
POMGNT1, POR, POSTN, POU4F3, POU5F2, PPARD, PPARG, PPP1R13L, PRKAR1A, PRKCE, PRKG1, PRLR, PSIP1, PSME4, PTGER2, PTGS2, PTTG1, PTX3, PUM1, QKI, RABGGTA, RAD18, RAD21, RAD21L1, RAD23B,
RARG, RCAN1, RELB, RELN, RHCG, RIF1, RLN1, RNF168, RNF8, ROPN1, ROR2, RORA, RPL38, RSPO1, RSPO2, RXFP1, SAFB, SAT1, SCARA5, SCD, SCN1A, SCYL1, SEC23IP, SELENOP, SFRP4,
SH2B1, SHANK1, SHARPIN, SIAH1, SIRT1, SIRT6, SLC11A2, SLC12A2, SLC13A1, SLC30A1, SLC34A1, SLC35C1, SLC6A6, SLC7A7, SLIRP, SLX4, SMAD1, SMAD5, SMARCAD1, SMPD3, SNAI2, SOD1, SOX2, SOX3, SOX8,
SP4, SPAG6, SPAG9, SPINK2, SPPL3, SPTA1, STK39, STRBP, STUB1, SULF2, SULT1E1, SURF1, SYCP2, SYCP3, TAF7L, TALDO1, TBX15, TBX3, TBX6, TBXT, TCL1A, TEKT4, TERC, TERT, TGIF1,
THBS1, THRA, TIMP1, TINF2, TIPARP, TK1, TKT, TMPRSS6, TNP1, TNS1, TNS2, TOP3B, TP73, TPST1, TRIM32, TRPV6, TSHR, TSN, TTLL5, TUBB2B, TYROBP, TYRP1, UBAP2L, UBE3A, UBE3B,
UBR2, USF2, USP1, USP2, VASN, VDR, VEGFA, VGF, VIPR2, WDR48, WIPF3, WNT3A, WWOX, WWTR1, XPA, ZBTB16, ZBTB7B, ZC3HC1, ZEB1, ZFX, ZIC3, ZNF318, ZNF35, ZP1, ZPBP2

Set: reduced fertility
diminished ability to produce live offspring (Mammalian Phenotype Ontology, MP_0001921)
Link: http://www.informatics.jax.org/searches/Phat.cgi?id=MP:0001921
